Organism: Homo sapiens
Source: CellMarker 2.0
Tissue: Serum
Condition: Alveolar Cell Carcinoma

Marker genes (1):
- Alkaline phosphatase: experiment (PMID 2462783)

Cell type: Cancer cell, Serum, Alveolar Cell Carcinoma
Cell Ontology: CL:0001064
Papers: Diagnostic significance of levamisole-resistant alkaline phosphatase in cytochemistry and immunocytochemistry. American journal of clinical pathology 1989 (PMID 2462783)
